Usher syndrome type 3A
Homo sapiens, Rat Genome Database disease ontology annotations

An Usher syndrome type 3 that has material basis in homozygous or compound heterozygous mutation in the CLRN1 gene on chromosome 3q25.

Identifier: DOID:0110841
Synonyms: USH3A; Usher syndrome type IIIA
Parent terms: is a Usher syndrome type 3
Evidence codes: IAGP association of genotype and phenotype; ISS sequence or structural similarity

Genes annotated directly (1):
- CLRN1 (clarin 1): IAGP from ClinVar; IAGP from OMIM; IAGP from ClinVar PMID:11524702; 8 more
